microRNA set: GGUGUGU
Species: Homo sapiens
Database: miEAA, miRBase Seed family mature

microRNAs (1):
- hsa-miR-3650
